Relations of Homo sapiens FAM149B1 in curated interaction databases, through Pathway Commons

FAM149B1 interacts with CFAP20 (IntAct/BioGRID) [PMID 28514442, 33961781]; KIF23 (BioGRID) [PMID 31586073]; NPW (BioGRID) [PMID 33961781]; TBC1D32 (IntAct/BioGRID) [PMID 26186194, 28514442, 33961781]; TESC (IntAct) [PMID 31413325].